# Iloperidone

Organism: Homo sapiens
Source: Harmonizome dataset DrugBank Drug Targets
Set type: drug
Association: protein-drug associations by manual literature curation
Measurement: association by literature curation

Genes (12):
- ADRA1A (adrenoceptor alpha 1A)
- ADRA2C (adrenoceptor alpha 2C)
- CYP3A7 (cytochrome P450 family 3 subfamily A member 7)
- DRD1 (dopamine receptor D1)
- DRD2 (dopamine receptor D2)
- DRD3 (dopamine receptor D3)
- DRD4 (dopamine receptor D4)
- HRH1 (histamine receptor H1)
- HTR1A (5-hydroxytryptamine receptor 1A)
- HTR2A (5-hydroxytryptamine receptor 2A)
- HTR6 (5-hydroxytryptamine receptor 6)
- HTR7 (5-hydroxytryptamine receptor 7)

Link: http://www.drugbank.ca/drugs/DB04946
